Organism: Saccharomyces cerevisiae S288C
Source: Saccharomyces Genome Database phenotype annotations

Genes whose perturbation gives this phenotype (1):
- HIS4 (trifunctional histidinol dehydrogenase/phosphoribosyl-AMP cyclohydrolase/phosphoribosyl-ATP diphosphatase): unspecified, classical genetics, due to a defect in histidinol dehydrogenase activity, a step in histidine biosynthesis PMID:14190241

Phenotype: chemical compound accumulation: increased (L-histidinol)
Parent terms: is a chemical compound accumulation: increased
